Set: juvenile
Species: Homo sapiens
Database: Harmonizome dataset TISSUES Text-mining Tissue Protein Expression Evidence Scores
Description: Physiologically immature or undeveloped stage. (BRENDA Tissue and Enzyme Source Ontology, BTO_0002168)
Set type: tissue
Association: protein-tissue associations from automated text-mining of biomedical literature
Measurement: association by text-mining

Genes (1593):
INS CLN3 MYOC IGF1 ALS2 HJV CD79A FRY CRP DPT MTHFR NF1 PPT1 CD4 EWSR1 HEXA RS1 ARSA ALB POMC ALPG ALPP ALPL WASF3 NPHP1
F5 BMPR1A GNRH1 ABCA4 LEP PTER HFE PTH MS4A2 AFP DRD4 SLC6A4 CLN5 SMAD4 GAA F2 SETX HAMP FTL TFR2 RDH11 TNFRSF1B GCG FTH1 ASRGL1
PRKN HBA2 HLA-A IGFBP3 BGLAP BDNF CLN6 HLA-C APPL1 LAX1 ACHE FLI1 ATP13A2 MPIG6B F8 TP53 TH SOD2 GHRH WFS1 HBA1 MRAP HLA-DRB1 APOB SST
FLNA TFE3 PROS1 EBF1 MTRR GSTA3 GSTA4 GSTA2 GSTA1 ANTXR2 FMR1 REN DEDD HRAS CSN1S1 POLG SYP GOT2 PRL GPX1 IKBKG CD34 ENO2 NPHP4 CAT
GPX4 SLC6A3 ESR1 TF GPX5 GOT1 NGF HLA-DQA1 SERPINC1 GFAP NPHP3 MGAM AR ACE TPP1 GAD2 BCHE CALCA PTEN ABCA7 PER1 ELOVL4 RHD HBE1 NF2
LYZ GHR ESD ADA BTD NDUFS4 CTSC MTR HBB SCN1A SMN2 ALK TNF F3 CFTR HEXB APOE CRH WDR36 IL6 NPY GCH1 CLN8 FOS UBE2S
SMN1 IL1RN GHRL COG2 F7 BMP2K WT1 FOXL2 GJB2 NPC1 SHBG UBE2K PRRC2A DNAH8 HSPA4 IL1B APOA1 NPS GBA1 NR3C1 COL4A5 DCX AVP RET PIGY
FUS AMH HLA-DQB3 GLB1 TG COMT IRF6 NDEL1 OR4F29 GRIN2B CD68 G6PC1 HBD GGT1 NPC2 OPTN CS G6PD SMARCB1 UMOD UROS GPR37 CYP1A1 SCN2A TPO
COL1A2 LAMA2 IFNGR1 NCAM1 TRIM21 CP HLA-DRB5 IFNB1 MBP RHCE SRY IGHMBP2 CHAT KCNK6 GSR VWF HLA-DQB1 SLC40A1 QDPR KMT2A HTT IDH1 MAOA GCDH CST3
PLAT EFS SULT2A1 PKLR CORT COL1A1 EED ACP3 NR0B1 TBX1 IDS IMPACT CBS OTC MYOG NEK9 PTPN11 MMD TSC2 ETV3 TNFRSF11B IDH2 SNRPN STAB2 FLAD1
PVALB WDFY2 GCK ABO PCNA LCT CFH TTR FGD1 MECP2 CD99 MCM8 RFXANK TRH EFHC1 GSTM1 HLA-DPB1 IL2 GBE1 MB PAH EPGN F9 GABRB3 HNF1A
TEF IGF2 MYOD1 AGO2 KCNJ11 NDUFS2 CD19 OR10R2 CTSL IGFALS PKM NDUFS7 CDKN2A PIK3C2A AHR ALG11 MFSD8 GNAS TCN2 COL2A1 PER2 CYP1B1 HLA-E RGMB RB1
CALB2 CBLIF PPIG SS18 TGFB1 NOTCH1 PNP DCPS DRD2 KRAS CARS1 GH1 TFRC TFEB BEST1 SLC25A45 FGF19 PAX6 PHB2 CASP3 AGXT BPI PAX3 ESR2 PACRG
IL12RB1 SMTNL1 CRYGD ATP1A2 BMP2 TAC1 ASPSCR1 GLS2 KIAA1549 IGF1R DECR1 RBFOX3 DMD MC4R NRAS GJB6 CALB1 HLA-DQA2 PAX7 CNTNAP2 CACNA1A HSD11B2 HPR SCN8A MLX
MAP2 HP PFAS IGFBP1 RPS19 CSF2 TPH1 FGFR3 DBH VDR SERPINA1 LAMB3 SERPING1 SCN5A SMARCA2 HBG2 ACOT7 FKBP5 OXTR ACAN SPG11 FBN1 ABCC8 ABCB4 WDR17
RNASEH2C MRPL47 ARL6IP6 TSEN15 SFT2D2 ATF1 TP63 GRIN2A SH2D3A WRN TWNK PGM1 SLC16A12 HADHA CRHR1 PINK1 C4A SMUG1 C1QBP MLH1 ADH1B NEK8 ARSH ALLC ACVRL1
PLG KISS1R PER3 MPO NMRK2 OR10T2 GAD1 COL3A1 IFNA2 NOCT FADS2 FICD HLA-B FGA CTSB MUTYH FBXO7 LIG3 TSPO RECQL4 TSHR OR1C1 LTF FOXP2 L1CAM
RPE65 MTOR ARSI NDUFS6 SLC2A1 MSTN GALT B3GAT1 LPL GRIA1 LRP5 SZRD1 NUTM1 MYH6 SSX1 LEPR DNTT HSPD1 ERAS TCTA MAPT AIRE GNPDA2 HSP90AA1 NIPBL
CAMTA1 PDGFRA SHOX GAL HK1 FAIM2 SLC17A5 AMY1C AMY1B PGP AMY1A WASH7P LPA WASHC1 CYP3A4 ATP12A SHANK3 ATP4A GALC AGAP2 IVD WASH6P LCA5 FTO ENG
APRT FANCL GSTT4 APTX GSTT1 MAP1B MMP9 RPL37 ATAD3A TXNRD2 CNR1 SH2D1A NUDT3 PON1 FHL1 TRIM37 MACROD2 BRCA1 MSH2 OR10K2 MYCN NPM1 CRB1 ERBB2 DMRT1
ICAM1 GUSB RYR2 NDUFS3 HPRT1 SMARCAL1 MEFV NR2E3 IFNA1 FN1 KCNQ1 NOS3 CYP27A1 CHIT1 CFP ABCA3 FGF23 MDH1 CREB1 SLC22A5 INVS A1BG HTRA3 RPTOR SNCAIP
GALK1 COL7A1 AMD1 ITGB3 STX2 ACTG1 SCNM1 ASS1 SMC1A CHRNA4 B2M HSD3B1 COMP CTNS SIX1 PXT1 SOX9 HES2 GALNS RAET1E ATP7A AKR7A2 GC SKP1 SMARCA4
PTPN3 SEC16B CYGB CRYAB GGT2P HTR2A EXTL3 CYP11B1 UGT1A1 GABRD ITGA2 PLOD1 AKT1 PRIMA1 DYNLRB1 SERPINA7 KISS1 TPI1 TCEAL8 MN1 PRPSAP2 AJAP1 ATXN3 PKHD1 ELP1
SH2D3C BCR IL10 MKKS FGF2 FLNC SIAE HSPA9 ASPA GK INSR PRSS1 SDHB TYR OPRM1 RAG1 ADGRV1 SPINK1 VIP ZIC2 CDKL5 AGT MTHFD1 PYGM CHD7
C3 PTPRD CYP2B6 PPARG IARS1 ADO SYCP3 PGR FBP1 ATP8B1 AVPR2 IL2RA CYP11B2 KCNQ2 PTCH1 PLS3 PIGA GAN GAST CAPN8 GPI ADCYAP1 UBR5 DNAAF4 PYGB
PYGL ATM CD33 HAS1 FLT3 NR3C2 MDH2 IL1RAPL1 SAA1 ABHD5 COX5A MYRF BAX POU2F3 SCNN1D FGFR2 CCK DICER1 AGL PDLIM2 DGUOK ACAD8 RELN TACO1 CLEC2A
SLC6A7 SLC25A12 SBDS IDUA NRXN1 CRYGS BRCA2 TNFRSF11A BTBD6 ADAMTS13 MEA1 ANKRD54 KCNT1 SEM1 PC LUM LARS1 MYH7 SETD2 DCXR EFHD1 NCOA1 NDP PDLIM1 MC2R
SPSB1 GNB1 SCN3A STAR MMP2 MAD2L2 KCNAB2 PTPN22 ATP7B ECM1 UROD AGPAT2 TMEM18 ERBB4 SLC1A2 SCAMP1 SHOC2 UGT1A6 GDNF SLC26A4 LAD1 STK11 CEBPD SURF1 PARP14
PTHLH GABRA5 SERPINE1 TSHB CABIN1 CYP2D6 EGFR APOLD1 PTPRC ADAT3 ATRNL1 TPMT SPATA7 ETV6 UTP14A LMNA CPT2 SLC18A2 PDGFB CYP21A2 COL17A1 EMP1 AIPL1 DAXX ETHE1
SLC18A3 NGFR ABCB11 CNTN4 CCNJ UTP4 CD7 NAGLU LCK ADCK2 DIO2 FMR1-AS1 GPR27 BRD4 CYP2E1 TULP1 PIDD1 WRAP73 GLO1 SUMF2 UNC13D CYP2D7 IL10RB NEUROD1 HLA-DMA
LXN SLITRK1 METTL13 MLANA MYF6 TAS2R38 FBF1 PMP22 HLCS PROZ GNB3 EFNA5 SLC5A7 MARK3 MYF5 ALAD IL4 ACTB CUBN AHI1 PPY NKX2-1 PTPRN GAP43 CCR5
INHA CYBB HSF4 CA2 FUT4 MEGF6 GABRA2 ALDH7A1 USB1 ALS2CL CASR SERPINF2 PPARA ELANE MLLT11 FOXD3 PTPN12 C1QTNF12 COL26A1 SAMD11 TNFRSF4 DUOXA2 CNOT2 CARTPT PAX2
KRT7 GJA1 C6orf47 TPM1 SH3BP5 DNAJC16 GPANK1 CR1 TMEM161B HLA-DRB4 FGFR1 ATRX NES SLC25A18 HNF1B MMUT NPPA TPH2 CFD NKAIN2 BCS1L HMBS GOLPH3 ABAT HVCN1
CHRNA2 ESPN DCN FXYD1 FAH TECTA NR5A1 MNX1 AWAT1 SBF2 ID2 CPS1 PEX26 CEP290 PKD1P6 IFNA16 FAM135B CPZ PTGS2 MITF IL3 IGLL5 PRPH2 MAPK1IP1L CASQ2
PFKM GLUL TMEM54 CD44 OR13C4 RPL36A SLC25A15 RANBP2 PLEKHN1 SLC35B4 UGT1A7 CCNB3 PAFAH1B1 ERBB3 ACP1 ME3 ATP1A3 SEPTIN5 UGT1A10 UGT1A8 UGT1A5 OLFML3 TAP1 PRAMEF6 RYR1
UGT1A4 AHSG ST8SIA2 NONO PROP1 SELENOH PRKAR1A FKTN GPX3 MSH6 BLOC1S6 ZFYVE26 DIRAS2 SUOX MEN1 SMPD1 JAK2 ASL IL1A H3-3B H3-3A EDA ACP5 SETD1A KLHL15
TCERG1 IGFBP2 PEG10 FBXO17 SLC5A8 NFIC FUT2 VCP GK2 NFIX SLC25A32 GSTP1 PTS THRB CFB WWOX NOTCH3 C4B TIA1 DUX4L6 UBE3A NDUFS1 SNX2 KCTD15 BTK
CREB3L2 VEGFA UGT1A9 LGI2 XG UBQLN2 OXT CDKN1C SLC35A2 LIX1 MGP TIMMDC1 DMXL1 NOTCH4 AP2S1 HCRT ZNF778 NELFCD DUX4L8 DCLK3 APOA5 BHMT CAPN5 HERC2 KCNH2
CTSA BSCL2 BBS2 WARS1 OR4M1 PKD1 POLI FXN ACTA2 MCOLN1 FAM215A ITGA2B GPC3 RABGAP1L KCNE1 ACOX1 SLC6A2 PTPN7 NDUFA5 CHRNA3 THEM4 FOXP3 CYP19A1 MAP4 CHRNA5
STRA8 ELP2 GRM1 CCL2 APP PDZD11 HMOX2 MMP3 WNT10A TNC DCDC2 CSF3 FREM1 HTR1A RHAG CXCL8 OR10K1 LEMD3 AMIGO2 DMPK CTC1 CELF3 APC SLC25A20 PGD
SGSH KIAA0319 AFG3L2 PIM2 AIP NDUFAF5 PANK1 SIX2 SYN1 RNASEH2A ACTA1 MAOB KRT8 LTBP2 CACNB4 NEFH POLR1C MID2 SOCS3 CMAS DNM2 NDUFS8 PRSS21 SIX5 CTSK
MOCS3 AMELX DRD5 MYBPHL SRCIN1 CRLF1 PRKCZ TINAG CYCS RSPH9 VIM MRPS27 CD5 SOST CHRFAM7A PANK2 NARS1 ITGAM RO60 HIRA PARVA FECH THY1 EPO SMNDC1
ABL1 FDPS TIMP1 MAPDA AVPR1A CENPS GLRA1 SPP1 CNDP2 ARHGEF16 DLG1 WIPF2 ZC3H13 NUDT10 PCSK1 GAPDH TOP3A UBXN4 SIGMAR1 CSPG5 ATXN7 SERPINA6 CYP17A1 SDHA TUBGCP4
LMBRD1 ARHGEF10 CACNA1C GOLGA7 DHCR7 PMM2 TMEM237 DEK NPHS2 EIF2AK3 CAMP TGM4 CHL1 FOXG1 CHGA NSD2 MEIG1 CD59 HAVCR1 ACSF3 SAMHD1 TTC28 NTRK1 PEPD B4GALNT2
GANAB PPARGC1A FSHR SYVN1 DSE CHRM3 BGN WDR41 FOXN1 IRAK4 HYCC1 LAP3 TCN1 CSH2 F13A1 SLC19A1 EDN1 TRBV5-4 DNMT3B NAIP AMELY NAGS ADRB2 SORD OR4Q3
CIBAR2 SLC7A11 RUNX2 DLL1 FOXO1 JUN DYNC1I2 KITLG HSD17B3 STAT3 KIF4A ENPP1 CHURC1 LAMC2 PGK1 OLFM2 PMS2 FGF1 FBN2 PRF1 TNNT2 SIX3 FLG TFDP3 APPL2
PARP11 TOP3B ADRA2A ACE2 SERPINB6 TUBA1A LVRN ETV1 OTOG LDLR GPATCH8 RARA VPS35 BMP6 DRD1 HSPG2 UCP1 CHRNG NAGPA HPSE2 DDC TNFRSF1A SELP F10 OR13J1
MMP13 DNAJC6 OPN1MW2 SERPINH1 S100B SRD5A2 PDGFRB LALBA CELA2A LST1 ETV5 GATA4 TNNT1 PPAN COL4A6 PRTN3 ETV4 NLGN4X UCP2 TLR4 ERO1B NANS ABCC2 LARGE2 STAT5B
CD80 IFITM2 INCA1 COL6A2 ZC3HC1 JMJD6 TOX PGLYRP2 CLTC OPN1MW DLK1 SPARC CD38 MMP23B CLDN11 NTF3 MMP1 PRODH DYM IL5 ALDH3A2 ZP3 TMPO NTRK3 STX1A
TGM1 DDX19B CEP104 TCOF1 HLA-G RPGRIP1 PAX8 SELE NLGN3 TINF2 HMOX1 PM20D1 ARRB1 RNASE3 CIBAR1 KCNQ3 FAIM TBX3 SLC25A13 NUMBL GOLGA6B GOLGA6A THPO DSP PPARGC1B
LY6G5C ZBTB48 MYOT PYY CALM1 OSTM1 TNFSF11 DHH ADAMTS2 CHD1L MLLT10 FKBP4 ETFA SCO2 USP9X ATG4C VCAN LGALS1 RNF32-DT REXO1L1P POLK DUOX2 PTPRZ1 PTCH2 IFT81
UBE4B TGFBI ELN MSX1 PRCC CLOCK MTM1 EEF1A1P6 CTNNB1 SOX10 SOX2 RING1 MOG AGAP3 FGB ALDH5A1 ADORA1 DNAH3 MVK KRT86 PPT2 CA4 KDM6A PPP2R5D RUNX1
FUT3 MMAA SERPIND1 RGPD3 TMEM43 IFNGR2 IFNG AOX1 FOXE1 TNFRSF14 HAND1 PMF1 XPA ANK1 ERCC6 MYL2 SQSTM1 HMGCL KRT83 PAM16 CSH1 CTSD HPS3 SLC71A1 GABRA6
ODC1 PCP2 AURKAIP1 RGMA ANAPC5 DEGS1 TSPY3 TSPY10 RAB6B TARDBP AMPD1 HSD17B4 OR2W3 GNE MIB1 TSEN54 LCN2 VWC2 SFTPB XDH DEFB107B SHH FABP3 KLB EEF1A1
SRC GPD1L SLC16A2 FOXC1 PRR16 ETFDH ERAL1 DERL1 MARK2 DHX9 THBS3 HSPA8 RER1 NTS BATF2 PREB PHOX2B LSS PLCXD3 SPINK5 DSG2 C19orf12 SLC7A14 LARGE1 MRPL49
HTR3A SIK1 SHANK1 BCOR CASK CALM3 SRFBP1 CALM2 CLU SIX6 PTN SERPINB1 MPZ OR11H1 PRX ATXN2 ME2 TMEM245 GDAP1 TNFRSF21 FTCD SMAD5 CETP HLA-DPB2 CTNNA3
OCRL CYP4B1 SEMA6C MTMR2 TSPAN9 RHBDL3 FBLIM1 SLC33A1 BCL7B GJB3 C11orf40 CRHBP PPARD RTN4 IGLV2-8 CBL SLC26A3 DIO3 GBP4 CFHR2 VIT ADD1 TTN SPTB TBX10
JAG1 SYT14 NCAN CFHR5 CASP9 ID3 SH2B1 AIF1 HTN3 MOCS2 SLC6A12 CD163 TAF8 CRACR2A TXNL4B ATF6B ARX NOD2 TNNI3 APOC3 HOPX MMADHC MT1A MED13 VPREB1
RRAS MARCHF4 STS GANC TNFRSF8 CLDN5 SLC17A7 NBPF1 VCAM1 FSIP1 SLC6A15 LRRC10 MYBPC3 FMOD SLC45A2 DDX4 SFTPC MRPL58 ARC XIAP PTGIS MMACHC OIT3 H3-7 UBA5
PNN RNASE2 MDM2 SLC39A1 OR13F1 TGFB3 NOL9 ZMYM5 TSPY1 CSF1R PDLIM7 VPS13D TIMP2 POU3F4 KDR HPGDS FADS1 DHX15 SUPV3L1 PIK3R5 DCAF17 WDR20 ALDH2 ADRB3 RAF1
AGRP ASXL1 EP300 CACNA1D PRKCA TLR2 GTF2IRD2 TXN CDH1 ECI1 OMG STIL PLA2G6 PLEKHG2 EVC SGCA SUDS3 TBX5 CD40LG USH2A HNF4A CA8 DYNLT1 GSK3B NPHS1
ELOVL5 GGCX CCND1 CAPS2 C8B DYNC1H1 HERC5 LIPC RPL36AL IGHV1-2 STX11 SLC30A10 NOVA2 CD46 SLC1A3 FABP7 RICTOR ABCB1 ANTXR1 IKZF1 CDAN1 CXCL10 CSNK1G3 THEM5 ESCO2
GRM5 KNG1 CXCL12 PPOX HTR1B INA CD27 ZBTB24 KRT5 CLEC10A SP100 MYH9 RAC3 RDH12 BACE1 FOXP1 MET NUDT14 CATSPER2 RETN SIRPA RAC1 MICA RNF32 COQ2
ELAVL3 THRA NOG APOH SPAG9 TMEM132D FRYL FUCA1 AQP4 EDNRB TBCA SRPX2 MORC3 RNF41 SCAPER DNMT1 DNMT3A ADAM33
